Gene set: negative regulation of t cell proliferation
Species: Homo sapiens
Database: Harmonizome dataset GO Biological Process Annotations 2015
Description: Any process that stops, prevents or reduces the rate or extent of T cell proliferation. (Gene Ontology, GO_0042130)
Link: http://amigo.geneontology.org/amigo/term/GO:0042130
Set type: biological process

Genes (40):
- FOXP3 (forkhead box P3)
- IL20RB (interleukin 20 receptor subunit beta)
- HLA-G (major histocompatibility complex, class I, G)
- FOXJ1 (forkhead box J1)
- CD276 (CD276 molecule)
- SFTPD (surfactant protein D)
- IL10 (interleukin 10)
- PELI1 (pellino E3 ubiquitin protein ligase 1)
- ITCH (itchy E3 ubiquitin protein ligase)
- TGFB1 (transforming growth factor beta 1)
- CBLB (Cbl proto-oncogene B)
- CTLA4 (cytotoxic T-lymphocyte associated protein 4)
- RC3H1 (ring finger and CCCH-type domains 1)
- SCGB1A1 (secretoglobin family 1A member 1)
- CASP3 (caspase 3)
- GLMN (glomulin)
- NDFIP1 (Nedd4 family interacting protein 1)
- XCL1 (X-C motif chemokine ligand 1)
- LILRB1 (leukocyte immunoglobulin like receptor B1)
- IL2RA (interleukin 2 receptor subunit alpha)
- SHH (sonic hedgehog signaling molecule)
- PTPN6 (protein tyrosine phosphatase non-receptor type 6)
- IDO1 (indoleamine 2,3-dioxygenase 1)
- DLG1 (discs large MAGUK scaffold protein 1)
- IHH (Indian hedgehog signaling molecule)
- BTN2A2 (butyrophilin subfamily 2 member A2)
- BMP4 (bone morphogenetic protein 4)
- BTLA (B and T lymphocyte associated)
- PRNP (prion protein (Kanno blood group))
- PAWR (pro-apoptotic WT1 regulator)
- VSIG4 (V-set and immunoglobulin domain containing 4)
- TNFRSF14 (TNF receptor superfamily member 14)
- CD274 (CD274 molecule)
- PDE5A (phosphodiesterase 5A)
- VSIR (V-set immunoregulatory receptor)
- TNFRSF21 (TNF receptor superfamily member 21)
- ERBB2 (erb-b2 receptor tyrosine kinase 2)
- PDCD1LG2 (programmed cell death 1 ligand 2)
- LRRC32 (leucine rich repeat containing 32)
- CEBPB (CCAAT enhancer binding protein beta)
